GO term: positive regulation of mitotic actomyosin contractile ring contraction
Species: Candida albicans SC5314
Database: Gene Ontology annotations
Description: Any process that activates or increases the frequency, rate or extent of mitotic actomyosin contractile ring contraction.
Identifier: GO:1903473
Synonyms: positive regulation of contractile ring contraction involved in cell cycle cytokinesis involved in mitotic cell cycle; positive regulation of cytokinesis, actomyosin ring contraction involved in mitotic cell cycle; positive regulation of mitotic actomyosin contractile ring constriction; up regulation of contractile ring contraction involved in cell cycle cytokinesis involved in mitotic cell cycle; up regulation of cytokinesis, actomyosin ring contraction involved in mitotic cell cycle; up regulation of mitotic actomyosin contractile ring contraction
Parent terms: is a positive regulation of cytoskeleton organization; is a positive regulation of mitotic cytokinetic process; is a regulation of mitotic actomyosin contractile ring contraction
Regulates: positively regulates mitotic actomyosin contractile ring contraction
Aspect: biological process
Evidence codes: IEA electronic annotation

Genes annotated directly (3):
- DBF2 (serine/threonine-protein kinase): acts upstream of or within, IEA
- CMP1 (calcineurin catalytic subunit A): acts upstream of or within, IEA
- MOB1 (Mob1p): acts upstream of or within, IEA
